# cation:sugar symporter activity (GO:0005402)

Organism: Saccharomyces cerevisiae
Source: YeastEnrichr library GO Molecular Function 2018
Set type: genes annotated to a Gene Ontology molecular function

Genes (29):
- HXT2 (hexose transporter HXT2)
- HXT4 (hexose transporter HXT4)
- GAL2 (galactose permease GAL2)
- HXT1 (hexose transporter HXT1)
- HXT9 (hexose transporter HXT9)
- MAL11 (alpha-glucoside permease)
- HXT11 (hexose transporter HXT11)
- HXT10 (hexose transporter HXT10)
- HXT14 (Hxt14p)
- HXT17 (hexose transporter HXT17)
- HXT3 (hexose transporter HXT3)
- MAL31 (maltose permease)
- HXT16 (hexose transporter HXT16)
- ITR2 (myo-inositol transporter ITR2)
- HXT7 (hexose transporter HXT7)
- RGT2 (glucose sensor)
- YFL040W (uncharacterized protein)
- HXT8 (hexose transporter HXT8)
- CIN10 (Cin10p)
- STL1 (glucose-inactivated glycerol proton symporter STL1)
- YDL199C (uncharacterized protein)
- HXT5 (hexose transporter HXT5)
- SNF3 (glucose sensor)
- HXT6 (hexose transporter HXT6)
- ITR1 (myo-inositol transporter ITR1)
- MPH3 (alpha-glucoside permease)
- HXT15 (hexose transporter HXT15)
- HXT13 (hexose transporter HXT13)
- MPH2 (alpha-glucoside permease)
